cataract 30
Danio rerio, Alliance of Genome Resources disease annotations

A cataract that has material basis in heterozygous mutation in the VIM gene on chromosome 10p13.

Identifier: DOID:0110248
Synonyms: CATARACT 30, MULTIPLE TYPES; Cataract 30, pulverulent; cataract Coppock-like; Cataract, Nuclear Diffuse Nonprogressive; CTRCT30; Dusty cataract
Parent terms: is a autosomal dominant disease; is a cataract
Evidence codes: IEA electronic annotation

Associated genes (2):
- vim (vimentin): implicated via orthology, IEA based on VIM (Hsa), Vim (Mmu)
- viml (vimentin like): implicated via orthology, IEA based on VIM (Hsa), Vim (Mmu)
